Organism: Homo sapiens
Source: DSigDB
Evidence: PubChem bioassay activity

Targets (1):
- PLCG1 (phospholipase C gamma 1)

Compound: tubocurarine
